# chromatin organization involved in negative regulation of transcription (GO:0097549)

Organism: Drosophila melanogaster
Source: FlyEnrichr library GO Biological Process 2018
Set type: genes annotated to a Gene Ontology biological process

Genes (24):
ADD1 AGO2 bin3 blanks CG8677 crol Dcr-2 fl(2)d Gas41 Hnf4 Hsc70-4 Khc Lhr Mcm10 MTA1-like nub Odj piwi r2d2 snf Su(var)3-9 Tlk upSET XNP
